GO term: phosphatidylserine-phosphatidylinositol-4-phosphate exchange activity
Species: Gallus gallus
Database: Gene Ontology annotations
Description: Catalysis of the reaction: a 1,2-diacyl-sn-glycero-3-phospho-(1D-myo-inositol 4-phosphate)(out) + a 1,2-diacyl-sn-glycero-3-phospho-L-serine(in) = a 1,2-diacyl-sn-glycero-3-phospho-(1D-myo-inositol 4-phosphate)(in) + a 1,2-diacyl-sn-glycero-3-phospho-L-serine(out). This reaction results in the exchange of phosphatidylserine (PS) for phosphatidylinositol-4-phosphate (PI(4)P) between membranes.
Identifier: GO:0160270
Parent terms: is a phosphatidylserine transfer activity; is a lipid exchange activity
Aspect: molecular function
Evidence codes: IEA electronic annotation

Genes annotated directly: contributes to, IEA (5):
OSBPL10, OSBPL11, OSBPL5, OSBPL8, OSBPL9
